Organism: Mus musculus (genes given as human orthologs)
Source: Harmonizome dataset MPO Gene-Phenotype Associations
Set type: phenotype
Association: gene-phenotype associations from phenotyping studies of knockout mice
Measurement: association by various assays depending on phenotype

Genes (37):
- MEGF8 (multiple EGF like domains 8)
- PITX2 (paired like homeodomain 2)
- GDF1 (growth differentiation factor 1)
- IFT25 (intraflagellar transport 25)
- ACVR2B (activin A receptor type 2B)
- PSKH1 (protein serine kinase H1)
- IFT140 (intraflagellar transport 140)
- FOXJ1 (forkhead box J1)
- MGRN1 (mahogunin ring finger 1)
- PKD2 (polycystin 2, transient receptor potential cation channel)
- LEFTY1 (left-right determination factor 1)
- ATMIN (ATM interactor)
- HHIP (hedgehog interacting protein)
- INVS (inversin)
- CIROZ (ciliated left-right organizer protein containing ZP-N domains)
- DRC1 (dynein regulatory complex subunit 1)
- TBC1D32 (TBC1 domain family member 32)
- NODAL (nodal growth differentiation factor)
- PCSK6 (proprotein convertase subtilisin/kexin type 6)
- ZIC3 (Zic family zinc finger 3)
- DNAH5 (dynein axonemal heavy chain 5)
- MKS1 (MKS transition zone complex subunit 1)
- NEK8 (NIMA related kinase 8)
- IFT27 (intraflagellar transport 27)
- CITED2 (Cbp/p300 interacting transactivator with ED-rich tail 2)
- RPGRIP1L (RPGRIP1 like)
- PKD1L1 (polycystin 1 like 1, transient receptor potential channel interacting)
- CFC1 (cryptic, EGF-CFC family member 1)
- MNS1 (meiosis specific nuclear structural 1)
- DAND5 (DAN domain BMP antagonist family member 5)
- DNAAF4 (dynein axonemal assembly factor 4)
- CCDC39 (coiled-coil domain 39 molecular ruler complex subunit)
- DNAI1 (dynein axonemal intermediate chain 1)
- DAW1 (dynein assembly factor with WD repeats 1)
- CCDC40 (coiled-coil domain 40 molecular ruler complex subunit)
- DNAH11 (dynein axonemal heavy chain 11)
- DNAAF3 (dynein axonemal assembly factor 3)

Gene set: abnormal lung position or orientation
the lung is displaced from the normal position and/or has an altered left/right orientation (Mammalian Phenotype Ontology, MP_0010853)
Link: http://www.informatics.jax.org/searches/Phat.cgi?id=MP:0010853
